PMC9538974-JCB 202111137 TableS3.xlsx-AD16 EX527 Up Genes GO BP-Unnamed 112
Homo sapiens, Enrichr library Rummagene signatures

Study: PMC9538974
Set type: gene sets mined from supplementary tables of open-access papers
Resource: https://rummagene.com/

Labelled up (20):
- ACVR1B (activin A receptor type 1B)
- TESK2 (testis associated actin remodelling kinase 2)
- ULK1 (unc-51 like autophagy activating kinase 1)
- HACD2 (3-hydroxyacyl-CoA dehydratase 2)
- HCN2 (hyperpolarization activated cyclic nucleotide gated potassium and sodium channel 2)
- SIPA1L3 (signal induced proliferation associated 1 like 3)
- KHK (ketohexokinase)
- MMP15 (matrix metallopeptidase 15)
- MAVS (mitochondrial antiviral signaling protein)
- PAM (peptidylglycine alpha-amidating monooxygenase)
- PDLIM1 (PDZ and LIM domain 1)
- PTPRS (protein tyrosine phosphatase receptor type S)
- ACSL3 (acyl-CoA synthetase long chain family member 3)
- LAMA3 (laminin subunit alpha 3)
- PCLO (piccolo presynaptic cytomatrix protein)
- GPRC5C (G protein-coupled receptor class C group 5 member C)
- PREPL (prolyl endopeptidase like)
- HEG1 (heart development protein with EGF like domains 1)
- PITPNM1 (phosphatidylinositol transfer protein membrane associated 1)
- LIMK1 (LIM domain kinase 1)
